Relations of Homo sapiens MIR600HG in MSigDB transcription factor motif sets, through Pathway Commons

MIR600HG has its expression controlled by HNF4A; NF1.